# SNU-81 (part 1 of 3)

Organism: Homo sapiens
Source: Harmonizome dataset COSMIC Cell Line Gene Mutation Profiles
Set type: cell line
Association: gene-cell line associations by mutation of gene in cell line
Measurement: gene mutation by data aggregation

cell line derived from large_intestine (Cancer Cell Line Encyclopedia)

Genes (6295):
CAPN2, ALG10, GPX5, ZNF45, CARS1, RAB36, H2AC15, FOXA2, TNKS2, LIPI, STK38L, SANBR, PIGG, ABCA13, UIMC1, CSH1, OAT, ATL2, ACSM2A, F2RL2, FCRL4, SEC61A1, ANO7, STRA8, MTARC2,
KDM4C, ZBTB1, ZNF385D, KHSRP, FSD1L, RBP7, SAMD9L, FADS6, SLC4A1, DDX10, CDK17, SIGLEC8, TRADD, PPA2, CCDC86, PCDH11X, OR5B2, OXCT1, DOCK1, GABRR3, RAD23B, SERPINA6, MAPK9, NPFFR2, GRXCR1,
RNF157, OVCH2, ODAD3, SCLY, MYBPH, AKR1C2, BTAF1, CTNNA2, MBOAT1, ZZEF1, SELPLG, KHDRBS2, PCDHB11, IFNA10, MED23, CEP131, OSBPL5, OR8H3, TMEM108, NIBAN3, SRRM1, DIS3L, SOCS7, ACP4, CRYBB2,
CHST11, ERCC6L2, CHRNE, DNMT3A, UBE2G2, SHOC2, PTPN2, TARBP1, ERC2, DNM3, MNDA, EFHC2, GOPC, ATP6V0D2, SLAIN1, PSMD6, ME3, MYH6, CC2D2A, PCDHGB2, SLC15A5, ZNF419, ITPRID1, FGGY, STARD3NL,
NOX3, ZNF878, AGTRAP, SLCO6A1, USH2A, RRP12, EMP1, CYLD, GCM2, IFT25, CLEC16A, DNA2, AFMID, ZZZ3, GGA3, PIP4K2B, RXFP2, OR6C75, ACAA1, AGPS, RNF135, GDE1, DLGAP5, CLEC4C, ADARB1,
NLRP7, COQ8A, KBTBD3, FAP, ADCY3, NSD2, CMIP, SLITRK5, MFNG, SLC6A20, ZNF468, TAFA2, CCDC15, CPNE1, TMEFF2, PCDH20, GRK5, SNAP23, ELAPOR1, SOCS4, ANGPTL3, BIRC2, NEUROG3, CDK19, TMEM198,
OR5D14, LYZL2, CDC42BPA, RNPEPL1, UGT2B4, OR2T2, MUC17, POGK, RIPK1, WNT3, CXXC4, NTM, U2SURP, CCDC14, TBX22, CASP7, SYT15, IBTK, KRT34, UPK3A, KNG1, DYSF, ZFR, PSMB9, WDR54,
FOSB, LMO1, TUB, SP3, RFX6, TRDMT1, PWWP3B, SACK1B, PDE3A, CORO1B, HTT, LDLRAD2, TRNT1, QSER1, CLASP1, SYNM, NFIL3, HSPA9, DOT1L, CD33, ZNF724, IFT52, PLPPR2, ELAVL3, FCRL6,
AIG1, PRIM2, SFRP1, ZNF670, MTUS2, SRFBP1, ARL13A, HSPH1, NRXN3, ADHFE1, CLTC, HCRTR2, ZNF112, NEU2, SKOR1, C4B, NOP58, ZNF264, DOCK4, ARMC2, KLF10, SPINK1, ELF3, ENTREP3, ZP1,
ZFYVE28, GRIP1, EP400, BCL9L, TRIM55, PLEKHH2, TXNDC17, ADAM23, ZNF429, ZNF614, ZBTB16, ZSCAN23, COL7A1, NHERF4, TLN2, DNAI3, TBC1D9, ITGA2B, BRCA2, CRB1, TSSK1B, ACSL6, SLC25A31, LIG1, ASXL2,
CCDC18, OPRM1, TRAPPC3L, SLC22A25, RGPD4, CCDC30, OR13G1, ZNF536, MCM10, PIWIL3, AKAP12, UTP14A, CEP95, TTF2, MTMR6, GPR12, STK36, CAMSAP3, TATDN1, DPP8, LRP8, KLHL33, PCDH19, EXOC2, RAB5A,
KCNK17, SPTBN4, KLF9, GARIN3, COL4A5, EPB41L4B, RTL3, NUP88, PADI2, ALAS1, PCDHB10, SNRPD3, SPATA31B1P, TMEM63C, LTN1, EGLN1, RALY, SETD5, YWHAE, KPRP, TAF4, PLCL2, SIX1, ADGRG6, NSUN5P2,
OR2M5, HBM, CTSO, EZH2, GPR65, SLC28A1, ACRV1, ZNF862, CCDC73, TYRO3, GLDC, DHDDS, FAM3B, JAKMIP3, SYT4, FER1L5, PREX2, ZNF430, MEA1, ITGA8, CBX6, KIAA0930, TRPC1, PLCD3, GGH,
XKR5, GTF3C4, APOBEC1, FAM3C, CD8B, ADGRL2, NAPSB, PCDHB15, PCDHB3, KDM3B, TUBAL3, KLK5, SLC25A46, CBX5, NPAS2, UROC1, FAM135B, MMACHC, ZNF845, PRDM10, HOXB4, FEM1C, RBBP6, IRX2, OR2A2,
GJA9, EXTL2, PARP2, SALL4, YARS1, ZNF280A, GTF3C3, MTCL2, ILKAP, RNF141, OR52A1, SSR2, FH, C2CD3, PSIP1, DVL1, VAPA, PUS10, EIF5, ITGA3, DIRAS1, ARFGEF2, PRKAR2B, PRR16, C1QTNF7,
PRKAA1, CYP1A2, FASTKD1, SHKBP1, SLC37A2, NIP7, TSPYL5, PCDHB12, KRT4, OR5K3, PKDREJ, ALDH8A1, HK3, ST3GAL1, NECAB1, DNAH17, CCDC82, NUP214, ARHGAP9, MTIF3, LPAR6, NMI, CDC50B, POLR3F, ABCB11,
ZFP14, ABLIM2, UGT2B11, PEX6, PLK2, KRT24, DYNLT1, MMP10, CWF19L2, SLC38A6, KMT2C, NEK9, INPP5K, ASAP1, KCND2, PGBD5, UNC45B, IQCC, ZNF10, CD19, MRPS11, RABGGTB, NOLC1, UBR5, ELOVL2,
METTL3, C1QTNF12, ZNF333, KCNG2, FANCL, IL31RA, SLIT1, GORAB, ADRA1B, ASB11, EFCAB5, SKA2P1, OSBP, FBXO32, KIF22, MYCBP, ZNF195, ZNF350, ZNF586, DNAH6, CD55, P3H1, PLK4, BUB1B, ZNF549,
SENP7, MYLK3, PLAAT5, ST3GAL6, UBASH3B, RPL17P39, PDCD10, VIPR2, EXPH5, PHF20L1, OTUD7A, AHR, CANT1, RTF1, PCMTD1, LRRC2, FETUB, HAPLN1, ZFHX2, OR52K1, RTL9, FLG, BEND2, FABP2, MSH4,
BHLHE41, LAMA3, MUC15, ASS1, GARNL3, KLHL5, FOXR2, SRSF12, TBCK, AASDH, MGAT5, PTTG1, KCNE1, CTNNA1, CPEB1, TNC, GOLPH3, JPH3, HPD, NEIL2, RPGR, DLC1, EPB41L1, MTERF2, CMAS,
SERPINA4, SLC36A4, SCNN1G, TUT7, ADAM21, DLG5, SLC26A10P, MAP4K4, SYTL4, IGSF3, CCT8L2, NET1, MMP3, C1QB, MARS1, WSB1, ZNF438, ADAM7, NUTM2D, PIWIL1, VASH2, NIF3L1, TDRD1, DRC2, NOS1,
PCDH18, SYNJ1, PSD2, ALDH5A1, NTNG1, TAAR5, SYNDIG1, KDM4E, WASHC2C, DDHD1, CHN2, TCERG1L, RAPSN, PACRG, NUP153, PCDHGA2, SLC25A16, SIRPB2, CRCP, CHRNA1, RGS4, MAP4K3, GLDN, CCDC50, RAPGEF1,
IL12RB1, SLC39A2, PANK3, PIP4K2A, CHST14, SLC5A7, B4GALNT3, SIPA1L3, KIF21B, NR1H4, PPP4R3B, MXRA5, SLC6A17, WDFY4, STXBP5L, ATG7, FAM120A, AADAC, SNX13, EIF3B, SLC17A4, ZNF660, TNFAIP6, KCNN2, RPA1,
MARF1, ZNF668, ZC3H11A, ABCB1, MRPL12, RREB1, ACTC1, ALG13, ENTHD1, OR1G1, STXBP1, PGAM4, GLI2, POLA1, RAB21, REL, TMPRSS6, MUSK, NDUFA5, C3AR1, DGKA, KBTBD4, PUM1, CACNA2D1, SLC25A15,
ZKSCAN5, PDE4A, GINS1, MGA, KCNV2, ZNF451, PREX1, FRY, AK4, ERBB3, NSD3, PLCG2, TCF7L2, REPS1, ZW10, BTRC, MEGF10, GRIA2, CES1, MRGPRX2, CATSPERT, NUP210L, LGI3, SHC4, PPP1R3C,
SLC25A38, MAPK8IP3, GDF9, FERMT3, PCDHA2, JAG1, RBM24, TRIO, ANO5, CENPL, NLRP14, SMTNL1, EDARADD, PFKFB1, FOLH1, KLRC2, OR10G7, LPAR4, CDK15, FUT8, ANGEL1, COL5A3, MBLAC2, GKAP1, TGS1,
IDO2, NEMF, DNAH2, ACSL1, ARHGAP21, ZCCHC7, DIDO1, EPPK1, ZNF528, PTPRE, KIAA1671, SRRM4, ZIC3, ADAMTSL5, OSBPL8, HSP90B1, PHYH, DENND10, STK17B, ZNF730, OBP2A, TCP10L3, TNS3, TMC2, TMEM232,
TUBE1, OR52E6, DHX35, RNF149, PHF10, MRPS31, GPR179, ANKRD30A, CENPF, STON1-GTF2A1L, DOCK7, PLXND1, PSMB2, DEFB119, UXS1, PLPBP, FGG, SGCE, VGLL1, ABCC3, DCLRE1C, ZNF790, KRT20, VPS18, ATP6V0A1,
CAPRIN2, HARS1, YIPF7, KIF5A, DEFB126, SEZ6L, SELP, SETD6, EML5, SLK, COL9A2, CDK14, OR5K4, POLA2, ITIH3, TNFSF11, ZFP3, ZNF117, RBM42, ELF5, ASIC1, GLB1, ATP8A1, TRIM48, MYT1L,
AFF4, ATP6V0A2, FAM131B, SPATA1, STAG2, TFAP2D, DLAT, PTOV1, SLC25A3, CT62, DDX50, IGHV1OR21-1, HECW1, ENPP2, GRAMD1B, TSPAN2, ZNF487, SLC8A3, CFHR4, CCDC150, MSS51, MUC5AC, PIK3CG, ADGRB1, KIT,
ENKUR, LHX8, SOX6, MYO18A, COL4A2, NMT1, SYN3, CEP192, TEC, DOP1B, KNL1, LRRC14, DTX1, SERPINI1, PRDM14, DBX1, SLC38A7, FLRT3, TTC29, GRK3, CPE, LTBP1, IL15, PGBD3, GRIK2,
ARSH, RAB5B, MAN2B2, PGA4, MOG, DHX16, CLMP, ARFIP1, VWC2L, LRRC8D, MARCHF1, CDK12, AGPAT4, RLF, LCK, OR2C3, SLC22A10, PKNOX2, NEK3, GLIPR1L2, ZNF25, KIF5C, GOLM2, RNF145, LIPT1,
CFAP36, PTPRZ1, OR5AC2, ARHGEF3, MLLT1, JRKL, SLC24A4, OXA1L, GK2, MFF, KIF20B, THSD7B, YTHDC2, ARGFX, DNAH5, N4BP2L2, VPS26B, COL5A1, SPDYE4, NTRK2, IMPG2, ADAMTS14, DENND2B, MPP4, MS4A8,
FGF18, FIG4, CKAP2L, UTP23, SEC14L6, BCKDHB, ART4, AIM2, CYP4A11, CHRDL1, STK4, EIF4A2, KLHL29, DSC3, GNL2, MYO5B, ACTBL2, TCHH, ECPAS, NPBWR2, ATP1A3, RYR3, FBXO8, MDC1, BRD8,
ICE1, TAX1BP1, KRT1, PRRC1, PLCH2, PDC, PTPRK, PLCXD2, PUM2, MYOM2, GRIK4, MAML2, DRC11, STAR, NCAPD2, RUBCNL, HTR5A, SLC17A7, NRF1, FAM135A, PAM, WAC, WHRN, KIAA1328, FLT3,
CENPBD1P, NAA60, PEX3, MSTN, MAGEA8, SNCAIP, ZFAND2A, MMP25, GPC6, SERPINA9, HNRNPR, ZDHHC22, ANTXR1, PWWP2A, GMCL1, ZNF318, CD300E, TBC1D2B, PDE6B, TTC6, PSAPL1, GLT1D1, CNTN4, SPAG6, SLC35F5,
RAET1G, MAGEC3, MTRR, KLF3, CYP7A1, TMEM17, TANC2, ANKRD34B, TUBA3C, MBD5, NOC2L, NEFL, SP110, PLCB4, OSBPL3, KRT31, ITIH1, ITK, KIAA0408, OR2B11, MYO18B, CELSR1, GALR3, MTR, YIPF5,
SCN8A, MRE11, DACH2, LRRCC1, VIT, NCK2, ABCA10, TRPM5, KANK4, PRIM1, CLDN20, OTUD4P1, NOL4, SMIM11, PKD1L1, RUFY3, TOR1AIP2, FSCN3, PIK3R3, ZNF462, FAHD2A, TRIM49C, NISCH, GUCY1A1, PLXNA3,
ACTL7A, RSF1, WDR43, SIM2, HESX1, DZIP3, SYT9, NHSL1, ZNF81, PDXDC2P-NPIPB14P, PCDHGB6, SLC6A1, MORF4L1, CCDC110, GOLGA7, SACS, DHDH, TTC19, PNMA8B, HIF3A, GPR149, FCN3, CALR3, FMN2, TNIK,
GAREM1, SLC22A9, SEC13, FBXO39, CLEC7A, ZNF589, MBD1, TRO, P2RX5, DHX29, CLIP1, PSMA1, MYO16, ZNF217, ZNG1F, GMFB, NDUFV2, SMPD4, COL27A1, KIF5B, NSFL1C, ZSCAN29, CLNK, DLX2, SYCP2,
SPATA2, ABCG1, KRAS, ARMCX3, KLHL6, ATRNL1, DUSP4, GOLGA8R, KIF4B, ARHGEF37, MAGEH1, FAM124B, DVL2, ZNF214, RASGRF2, SREBF1, URB2, PPP2R3A, ADD3, IL2RB, SIGLEC9, NEFM, PRSS54, FBXL2, PROX1,
COL6A6, TRMT61B, FAM53B, TLE3, CTSL, STIM2, MTUS1, NDNF, CACNA1S, CCDC160, ZNF99, MYBPC1, OR2B6, SLX4, LRFN5, RASGRF1, KTN1, RNF31, DMTF1, CSMD2, LY96, TMEM200A, OR1A2, LRRTM1, NCOA3,
CSTL1, PHF3, SPRTN, HPSE, COL12A1, PIK3R5, EID3, CLEC2A, BAALC, ADGRL3, SAGE1, NPRL3, OR8J3, ELMOD1, SERP2, AK5, RIMS4, MYBL1, ARL14, GMPR, SLC27A2, KCTD14, CCDC144A, PTPRA, FDXACB1,
OR7G3, HIRIP3, CTTN, AKT3, PLA2G7, FKBP5, MUC3B, ALK, GJA5, SPATA16, MCUB, DROSHA, SH3GL1, HEPHL1, SYCP2L, SKIL, ZBTB4, MIR3654, USP1, TDO2, TSHB, NSUN2, ZNF766, MAP4, AHNAK2,
SEL1L2, SCN9A, OR13C9, DHX9, USP8, UVRAG, PYHIN1, TAB2, SPTBN2, TPTE2, MAGEC2, ECEL1, PHACTR1, ANKS6, NCOA7, TSPYL1, GALNT7, PDGFC, ANKLE2, EEF1AKMT2, COL14A1, TMPRSS7, METTL5, CNOT1, RAB35,
AKAP7, TM4SF4, ASH2L, APPL1, ANKDD1A, DYRK3, IL3, AMBRA1, ALB, MEIS2, NEURL4, SACK1D, ZNRF4, PLD5, PSD, PCDHB5, PELI2, PABPC1L, DSCAM, CFH, SLC6A19, SLC5A6, PCDHGA4, DDX19B, ARMC3,
SLC41A3, DDX59, PAK1IP1, CLCA2, DGKI, BLTP3A, FOXB2, MRPS21, ZNF749, ATF6, PCNX1, CACNG1, KLHL24, SGSM1, ANKRD26, ABCC2, PPP2R5A, CLCNKB, OR5V1, ABTB3, ZBTB40, UPK1A, ALDH7A1, PCDH15, DDX43,
PDZD8, IL12RB2, COPS5, CHI3L2, TATDN3, ADGRA3, PCSK5, PIWIL4, CACNA1H, RBL1, KLHL1, HAP1, AKR1C3, OPRPN, CPA2, PRDM5, SRBD1, IFT81, CRLS1, NEB, BIRC8, TNFRSF1B, SPTA1, SUCLG1, YOD1,
CDH10, RASA1, OSGEPL1, PBXIP1, HSPA12A, ZRANB1, MRPL1, ITGA11, ZNF382, CPLX3, TBATA, PCM1, NID1, PYGL, WNT2, NTAN1, B3GLCT, NEK4, CEP104, SLC22A2, KIF11, GNAT2, ZFYVE26, IFNA4, EFTUD2,
CDK2, GAS7, SORD, MTX3, NLRP8, KRT76, ATP2B1, FAT4, IGFBP1, SNX7, TOMM34, ATP8B1, ECSIT, ZFP69B, ESRRB, NEK11, OR52R1, CD101, CAT, KIF16B, MAB21L1, PLXNA2, PPP1R18, MACC1, SCYL2,
TTC33, MDN1, HERC2, HAS1, ROBO1, VWA5B1, ANKHD1, MMRN2, RYR2, VPS29, PLIN4, NOS1AP, CLCA1, KRT9, F13B, DTNA, GRIN2A, GPSM1, IFITM5, IRX6, ATP9A, UGT1A6, SYTL2, ZNF799, ANKS1B,
SMC5, OR56B4, ZMYM1, TGFBI, PTCHD1, PTX4, KRT71, BAX, N4BP2L1, SPTBN5, RUNDC3B, RRP9, SULT4A1, CPED1, ADAM29, AP3B1, POLR3B, DDX53, ASPN, EFEMP1, CRKL, GNE, PSG6, IGLL5, GMNC,
PVALB, OR4E2, ZNF485, NDUFA13, USP33, NEUROD6, COL17A1, FARP2, FGA, ELAVL2, GSTCD, HYAL4, H1-2, OR6C76, PDHB, ZC3H7B, XKR7, SLC35F1, ZNF665, PRX, SLIT2, TRPM8, UTP14C, GLRX, NUDCD1,
SPTBN1, SYT16, MAPK4, RPGRIP1, HNRNPF, ARHGDIB, ZMYM6, CIT, ZNF827, CCDC81, KIAA0586, MEGF11, HBP1, YTHDC1, HHIPL1, SLC4A5, BCAS3, AXDND1, DSG1, SPATA6, ZNF569, GUCY2F, PARM1, HIVEP2, DAZAP1,
FBN2, DNAI4, ARHGEF18, MEFV, ADNP2, NIPA2, BPI, CACNA2D4, SCUBE3, CCDC8, MYH10, TMEM225, NETO2, HSD17B11, DENND3, PROS1, PLOD2, GBP3, CARS2, CEPT1, GUCY2D, RAB40AL, MINPP1, MME, ZNF626,
KRT6C, SOCS6, IMMT, TCP10L, KCNIP4, FRMD6, KCNK16, NLRP3, FCRLA, TLR3, ZNF267, ALS2, SIX2, DISP3, HDAC2, ZNF93, CRLF1, EFCAB6, ZNF669, PCDHB8, OR2W1, OR10H3, OR1L3, MS4A18, ZC2HC1C,
PACS2, XRN2, ZSCAN30, PLCXD3, RIMS1, MTCH2, GLRB, TRIP12, ATG2B, GRSF1, ADAMTS3, SPPL2C, ZNF559, ERBB4, MED7, TNKS, SETD3, SETDB2, TUSC3, BARX2, OXCT2, NT5DC3, DCUN1D5, OR6N2, NUP160,
SNX20, KIAA1586, PRRC2B, DNAJC28, SEPTIN7, C5AR1, GP5, LMOD3, RBM20, ACOXL, DYNC2I1, G3BP2, MCOLN2, DOCK9, CCNYL2, PCDHGA6, IL18R1, CYP1A1, ANP32CP, LACRT, LIMK1, CISD1, SLC6A16, CFAP43, ZNF850,
CALCR, CLEC1A, ZHX2, MRGPRX3, CFTR, MREG, ZNF91, CASP5, CD58, CELA3A, VAMP4, LRRC19, QRFPR, HTR1F, ZNF347, POU2F1, GYPE, ABLIM3, PIBF1, OR2F1, RUBCN, NDP, PCTP, INTS2, GH1,
DNAH7, LAMB1, SNX9, PTCD1, CABLES1, NRBF2, EXOC4, OR5D16, OR13J1, CYP11B1, ARAP2, MTO1, FZD4, VEGFC, OR5L1, ZNF507, SUPT16H, ZNF804B, ARHGEF11, ALMS1, PLEKHA4, UCKL1, TEP1, DENND4A, TRMT5,
OR4S1, TMEM132E, DNAH12, ABCC12, DNAAF2, MRPL44, VCAM1, RAB9B, DPY19L2, CPNE8, PABPC3, MYL12A, SPDL1, DMGDH, IQCH, LRRC31, SH3KBP1, SLC75A1, DUXA, OXSR1, PLEKHA6, POLR2B, ANKRD30BL, ACER3, ZNF813,
CPXM1, COL4A6, PEX2, PKD2L2, AMACR, THAP12, ARHGEF2, KIR3DL1, AMY2B, FOXRED1, THNSL1, SEMA3E, TAS2R38, AS3MT, NRG1, SOX5, SPARC, MYCBP2, PRRC2C, CIB2, LRRC53, KIR3DX1, SNRPB, WDR26, PKD1,
IKZF5, AP3B2, PLD1, SLC16A13, ASXL3, XKRX, PTPN13, CDV3, MBNL1, NDUFS4, CIRBP, LIN7A, CRYBA1, NME7, NAA30, LRRFIP1, USP26, NFATC1, AGTR2, SMARCA1, TSHZ3, ARHGAP27, GUCA1C, DPH3P1, RGS17,
PIK3CB, PURG, CCDC183, OR2M2, ZFP62, TTC7B, CSDC2, MRTFB, CUX2, SLC18A2, LILRB5, PNPLA3, SDR9C7, CDKAL1, CDA, ARHGEF4, ATP8B2, CNTN5, DMRTC2, KIR2DL1, HABP4, IFI44, CLDN2, SEMA5B, VPS8,
SMC2, ERAP2, IL18RAP, ZNHIT6, CCSER1, KDM1B, MARK4, FAS, ACADM, TMEM135, FGFR2, PRKCB, FERMT1, PARP9, LPCAT2, ZNF134, ECT2L, CHMP2A, KAZN, BPIFB2, FBXO38, TNFRSF19, PAICS, BRD10, TYW2,
RASGRP2, OR51B2, KARS1, ME2, KMT2E, UPF3A, GFPT1, STARD9, SRCAP, CD3G, OR52A4P, PPP4R3A, AMELX, CSN1S1, PAMR1, LONRF2, GNAI3, GDF3, USP25, POTEH, INSYN2B, OR52I2, ARSG, ZNF484, OR1S2,
HUNK, ZNF273, PLCL1, TIAM1, CSGALNACT2, MORC2, HHIP, ANO4, PCDHB1, OR5H1, CCPG1, PRUNE1, VSTM5, DDR2, KIF2B, CD200R1, NACA, ADGB, SLCO1B1, BLOC1S2, PTPRN2, PRKCE, NDUFA2, CRISP2, FBXO43,
DPYSL3, CCIN, ENO2, POC1B, SSH2, ATP9B, RPAP3, OR2T4, ZBED4, ITIH5, B3GAT2, KCNA3, HBEGF, ATXN3L, FBXO21, CACNG3, TRIM64B, KLHDC4, GBP5, CILK1, IQGAP1, MYH14, SEC14L3, GPT2, BIRC3,
BLVRA, NLN, PDZK1, ABCG4, CHIA, CBR3, SYCP3, ITIH6, ARHGAP19, OR10J3, PAX4, NR1D2, NKX6-1, POSTN, ADH5, PPEF1, GNS, TRAPPC2B, PRTFDC1, TBC1D2, CYP2C19, IMPACT, TTC21B, TMC6, ATP6V1B1,
ASB15, ZNF564, XKR3, EPS8L2, FMNL3, ZNF491, TBC1D8, FYB1, FREM2, DOCK6, PLCH1, ERC1, CPVL, NBEA, MYO15A, RAB40A, CNTNAP5, PRR22, SEPTIN14, SDK1, PRSS42P, UGGT1, FTSJ3, HECA, ARHGAP29,
BOD1L1, ZNF354C, NRAS, HELQ, OTOP3, ZNF407, OR10H1, BMP2K, COMMD8, CLPTM1, HLF, BICD1, SC5D, MT1E, FASLG, RARG, CYB5R1, SHPK, GMPS, CEP290, HEATR6, HNRNPH1, ADCY8, SKIC3, ZNF625,
FBN3, STK35, CCDC85A, PSAP, DNAJA1, CAPN1, KLF12, LMBR1, ZNF605, TOP1, DDX39B, MED30, PDS5B, CSE1L, DAZAP2, PRSS45P, TRUB1, SNAPC1, SLTM, RAD9B, CPN1, OR5AP2, IGLL1, GADL1, TCF20,
PPP1R3A, IFT172, DSG4, SLC16A10, LRTOMT, KRT84, PEX5, DPYSL5, LCN9, PRSS16, RALBP1, USP31, KANK3, KCNC1, TRPC5, ARFGEF1, HEBP2, FLNA, RNASE12, MCM9, ZNF808, CLEC4E, PDIA4, SCN1A, WASHC3,
SULT2A1, EIF4B, AGBL2, VAX2, ATOSA, CAST, AGXT2, AGAP1, NPEPPS, OR10X1, NAV1, CRAT, VIRMA, SPZ1, ARHGAP35, COPS3, ZNF280B, PHF8, REV1, ABHD17C, SUPT6H, NPAT, ZNF568, ZNF44, GABRD,
CCDC175, KLHL4, FBXO22, ALOX12B, OR1E2, VPS33B, PDS5A, TM4SF18, EAF2, TMEM74, AXIN1, POLH, DDX27, SFXN3, PTCD3, CLIC4, MEF2C, RIBC1, SHISA3, IFNAR2, PAQR4, KCNQ5, OR2A1, HPN, OR14A16,
SACK1C, CFAP45, SERPINA5, CROCC, TNFAIP3, OLFML2B, ZNF208, CLDN25, AIDA, RRAGC, TBR1, SMTN, RBFOX1, MINDY2, GABRR2, MRPL19, RAD54L2, IL6, CNTNAP4, PTGER4, ZNF493, HECW2, CDH8, ANKAR, TRIML1,
NRCAM, ZNF540, ANKRD10, LRCH2, KL, KRTAP3-3, CACNA1A, MINAR1, DAZL, ATP6V1C1, DMXL2, ZNF814, OR5H15, MADD, USP30, GORASP1, ENAM, TMC1, PCNP, CAMP, ZDHHC20, NAALADL2, CUL9, LRRFIP2, BBOX1,
ARHGAP31, IQCF5, MYOM1, SLC17A5, ZNF577, MED13, VRK1, ILF3, MAPK8IP1, GPBP1, SGTB, AOC3, HEY2, OR5F1, VRK2, PLCE1, ZNF92, SLC9C1, SLC7A3, MSX2, FBXO48, PTPN14, ZNF711, A4GNT, OR56A3,
KIAA1755, CACNG7, PAK1, DCBLD1, OR7G2, DCAF12, FZD1, ZDHHC11B, IQCB1, GOSR2, SF3B3, LILRA2, PDGFD, HERC5, ARL13B, SLITRK2, PLA2G3, FZD6, PPP2R2D, CASP12, CDH20, CMBL, PCDHA11, TMPRSS11F, GRIN2C,
NDRG3, SAMD14, GALNTL6, GSK3B, TLL1, PIK3CA, TPO, CREB3L3, MMRN1, CRPPA, SMTNL2, HCLS1, EOMES, SLC16A6, CPD, ATP8A2, DENND1A, SMG1, CYP2R1, GALNT17, PAPOLG, MIA3, TTLL3, ZBTB37, OR1I1,
CSNK1G3, SHC2, RANBP6, STAB2, HGSNAT, DRC1, OSBPL1A, ZNF490, PRRC2A, OR7D4, TFEC, SLC6A13, GNB4, SERPINF2, ZNF132, KCND3, TRIM67, KIF3A, DDX60L, TTL, KRABD3, SLCO2A1, CEP295, NUDT17, XPO5,
FHL5, NPY2R, OR51E2, ZNF326, F8, NOTO, ALOX5, USHBP1, FMNL2, GLCCI1, CACNA1C, VPS13D, STK38, HCN3, KIR3DL2, MMP12, CASP8AP2, CNTNAP3, PCDH12, CCAR1, ITGB1, PPARG, CCDC88A, ECM1, MPHOSPH9,
GFPT2, KIF13B, ICA1L, SYNRG, MTHFD1, PCDHGA11, IFIT2, POLR2A, TMPRSS11D, PLXNC1, RERGL, PRL, PGLYRP4, BBS2, DBF4B, ZFP57, PBX2, MYH9, OR4K13, SP4, ELOVL4, GSAP, KLKB1, RALGAPB, MPHOSPH10,
BACH1, ZNF662, OR2T27, KIF12, PYROXD2, AGBL1, MAGI3, FSTL4, INTS7, PAQR9, SDF4, CDH9, EBAG9, HHLA2, CORO2B, EREG, AGO3, FOXM1, THNSL2, IFIT3, SNTB1, ADAMTS6, TMEM200C, CD160, SLC35E3
